Children's interstitial lung disease
Homo sapiens, Enrichr library Rare Diseases GeneRIF ARCHS4 Predictions

Set type: genes associated with a disease
Resource: https://www.ncbi.nlm.nih.gov/gene/about-generif

Genes (200):
ABCC1, ABCD1, AKT1, AMPD3, ANAPC2, ANXA11, AP5B1, APH1A, ARAP1, ARHGAP27, ARHGAP31, ARHGEF11, ARHGEF2, BCL3, BLTP2, CCR5, CD4, CD68, CEBPB, CEBPD, CHMP4B, CHPF2, CIC, CLCN7, CMTR1,
CTDSP1, CTSH, CTSZ, CXCL16, CYTH1, DHX58, DNM2, DRAM1, EFHD2, EHBP1L1, EHD1, EHD4, ELF4, ELL, EMILIN2, EML3, EPAS1, FBRS, FLII, FMNL1, FOSL2, FURIN, GAA, GAK, GBP2,
GMIP, GNAI2, GNS, GRAMD1A, GRINA, GRK2, GRN, H6PD, HCK, HDAC7, HELZ2, HLA-A, ICAM1, IFNGR2, IGF2R, IL10RA, IL13RA1, IL4R, INPPL1, ISY1-RAB43, ITGAX, KDM2A, KDM5C, KHNYN, KLF13,
LAMP1, LASP1, LGALS9, LILRB2, LITAF, LRP10, LYN, MAFK, MAN2B1, MAP3K11, MAPKAPK2, MCL1, MGAT1, MINK1, MLLT6, MOB3C, MOGS, MSN, MVP, MYH9, MYO9B, N4BP1, NADK, NBEAL2, NCF2,
NCOR2, NFKB1, NFKB2, NINJ1, NUCB1, OGFR, OSCAR, PACSIN2, PARP10, PFKFB3, PHRF1, PICALM, PIEZO1, PIK3R5, PILRA, PIM3, PLAUR, PLEKHM2, PLEKHO2, PLXNB2, PLXND1, PML, PNPLA6, PPARD, PPP1R18,
PPP1R9B, PRKCD, PSAP, PTPN1, PXN, RAB35, RAB5C, RAPGEF1, RARA, RELB, RIPK1, RNF19B, RPS6KA1, RXRA, SBNO2, SDF4, SEC61A1, SEPTIN9, SH3BP1, SIRPA, SLC15A3, SLC34A2, SLC38A10, SOCS3, SPI1,
SQOR, SRC, STAT3, STAT6, STK40, STX11, STXBP2, SUN2, SUPT6H, SUSD6, TAOK2, TAP1, TBC1D2B, TCIRG1, TEP1, TFE3, TGFB1, TGFBR2, TGOLN2, THEMIS2, TICAM1, TLN1, TLR2, TMBIM1, TMEM127,
TMEM259, TMEM63B, TNFAIP2, TNFRSF14, TNFRSF1A, TNFRSF1B, TNIP1, TOM1, TPCN1, TPP1, TRAF1, TRAPPC10, TRIM25, TYK2, TYMP, UNC93B1, UPF1, VASP, WDR1, WDR81, ZC3H12A, ZDHHC5, ZNF710, ZSWIM8, ZYX
